Nuclear receptor unspecific (NR)
Therapeutic Target Database, clinical trial target



Drugs by highest clinical status
Phase 2: FLUASTERONE (modulator)
